positive regulation of apoptotic process
Candida albicans SC5314, Gene Ontology annotations

Any process that activates or increases the frequency, rate or extent of cell death by apoptotic process.

Identifier: GO:0043065
Synonyms: up regulation of apoptosis; up-regulation of apoptosis; upregulation of apoptosis
Parent terms: is a regulation of apoptotic process; is a positive regulation of programmed cell death
Regulates: positively regulates apoptotic process
Aspect: biological process
Evidence codes: IBA biological aspect of ancestor; IMP mutant phenotype

Genes annotated directly (8):
- AIF1: involved in, IBA
- CAALFM_C208100WA (uncharacterized protein): acts upstream of or within, IMP PMID:27121326; IMP PMID:37072087 | involved in, IBA
- CAALFM_C403190WA (uncharacterized protein): involved in, IBA
- CPD2: involved in, IBA
- CYR1 (adenylate cyclase): acts upstream of or within, IMP PMID:16407097
- NMA111 (Nma111p): acts upstream of or within, IMP PMID:35534671 | involved in, IBA
- RAS1 (Ras family GTPase): acts upstream of or within, IMP PMID:16407097
- YBH3: acts upstream of or within, IMP PMID:35534671
